hereditary lymphedema ID
Rattus norvegicus, Rat Genome Database disease ontology annotations

A hereditary lymphedema characterized by autosomal dominant inheritance that has material basis in mutation in the VEGFC gene on chromosome 4q34.

Identifier: DOID:0070209
Synonyms: LMPH1D; LYMPHATIC MALFORMATION 4
Parent terms: is a hereditary lymphedema; is a autosomal dominant disease
Evidence codes: ISO sequence orthology

Genes annotated directly (1):
- Vegfc (vascular endothelial growth factor C): ISO from OMIM
